# amino acid transaminase activity

Organism: Canis lupus familiaris
Source: Gene Ontology annotations
Aspect: molecular function
Evidence codes: IEA electronic annotation

Transfer of an amino group from an amino acid to an acceptor, usually a 2-oxo acid.

Genes annotated directly (1):
- AGXT2 (alanine--glyoxylate aminotransferase 2): enables, IEA

Further genes annotated to more specific terms (14):
- GOT2 (glutamic-oxaloacetic transaminase 2)
- GFPT2 (glutamine-fructose-6-phosphate transaminase 2)
- BCAT2 (branched chain amino acid transaminase 2)
- BCAT1 (branched chain amino acid transaminase 1)
- GFPT1 (glutamine--fructose-6-phosphate transaminase 1)
- GPT2 (glutamic--pyruvic transaminase 2)
- GPT (glutamic--pyruvic transaminase)
- AADAT (aminoadipate aminotransferase)
- CISD1 (CDGSH iron sulfur domain 1)
- AGXT (alanine--glyoxylate and serine--pyruvate aminotransferase)
- A0A8I3MXI0
- TAT (tyrosine aminotransferase)
- KYAT1 (kynurenine aminotransferase 1)
- GOT1 (glutamic-oxaloacetic transaminase 1)

Identifier: GO:0140385
Parent terms: is a transaminase activity
Child terms with annotated genes: L-aspartate:2-oxoglutarate transaminase activity (2); branched-chain-amino-acid:2-oxoglutarate transaminase activity (2); L-glutamine:D-fructose-6-phosphate transaminase (isomerizing) activity (2); aromatic-amino-acid:2-oxoglutarate transaminase activity (1); L-methionine:oxo-acid transaminase activity (1); beta-alanine:pyruvate transaminase activity (1); L-glutamine:phenylpyruvate transaminase activity (1); L-alanine:oxo-acid transaminase activity (4); L-cysteine:2-oxoglutarate transaminase activity (3); glycine:2-oxoglutarate transaminase activity (1)
